Organism: Mus musculus
Source: miEAA, GO Annotations indirect mature

microRNAs (2):
mmu-miR-24-3p mmu-miR-30e-5p

microRNA set: L-alanine metabolic process (GO:0042851)
